# Post-transplant lymphoproliferative disorder

Organism: Homo sapiens
Source: DisGeNET, all sources
Class: Neoplastic Process

Score below 0.1, mostly text-mined (22):
MS4A1, KRT20, ABO, XIAP, CD19, CDKN2A, CRP, FCGR3A, FCGR3B, HLA-B, IL10, NCAM1, PIK3CA, PIK3CB, PIK3CD, PIK3CG, TGFB1, TNF, TP53, PDLIM7, RTEL1, H3P10

UMLS: C0432487
